Organism: Rattus norvegicus
Source: Gene Ontology annotations
Aspect: cellular component
Evidence codes: IBA biological aspect of ancestor; IDA direct assay; IEA electronic annotation; ISO sequence orthology

Genes annotated directly (8):
- Akap14 (A-kinase anchoring protein 14): part of, IBA; ISO
- Prkab2: part of, IDA PMID:10544261
- Prkaca: part of, IDA PMID:11907174; IDA PMID:16816331; IBA; ISO
- Prkacb: part of, IDA PMID:11907174; IDA PMID:16816331; IBA
- Prkar1a: part of, IDA PMID:11907174; IDA PMID:16816331; IEA; IBA; 1 more
- Prkar1b: part of, IDA PMID:11907174; IDA PMID:16816331; IEA; IBA; 1 more
- Prkar2a: part of, IDA PMID:11907174; IDA PMID:16816331; IEA; IBA; 1 more
- Prkar2b: part of, IDA PMID:11907174; IDA PMID:16816331; IEA; IBA; 1 more

GO term: cAMP-dependent protein kinase complex
An enzyme complex, composed of regulatory and catalytic subunits, that catalyzes protein phosphorylation. Inactive forms of the enzyme have two regulatory chains and two catalytic chains; activation by cAMP produces two active catalytic monomers and a regulatory dimer.
Identifier: GO:0005952
Synonyms: 3',5' cAMP-dependent protein kinase complex; 3',5'-cAMP-dependent protein kinase complex; adenosine 3',5'-cyclophosphate-dependent protein kinase complex; cyclic AMP-dependent protein kinase complex
Parent terms: is a intracellular protein-containing complex; is a serine/threonine protein kinase complex
